Organism: Homo sapiens
Source: Gene Ontology annotations
Aspect: biological process
Evidence codes: IBA biological aspect of ancestor; IDA direct assay; IEA electronic annotation; IMP mutant phenotype; ISS sequence or structural similarity

Genes annotated directly (4):
- ADCY8 (adenylate cyclase 8): involved in, ISS
- OPRD1 (opioid receptor delta 1): involved in, IMP PMID:9548483; IBA
- OPRK1 (opioid receptor kappa 1): involved in, IDA PMID:8755601; IBA
- OPRM1 (opioid receptor mu 1): involved in, ISS; IBA; IEA

Genes annotated directly: involved in, IEA (6):
MRGPRX2, NPBWR1, NPBWR2, OPRL1, PENK, SIGMAR1

GO term: G protein-coupled opioid receptor signaling pathway
A G protein-coupled receptor signaling pathway initiated by an opioid binding to its receptor on the surface of a target cell, and ending with the regulation of a downstream cellular process.
Identifier: GO:0038003
Synonyms: opioid receptor signalling pathway
Parent terms: is a G protein-coupled receptor signaling pathway
Child terms with annotated genes: adenylate cyclase-inhibiting opioid receptor signaling pathway (1)
